# Carcinoma, Oropharyngeal

Organism: Homo sapiens
Source: miEAA, HMDD precursor

microRNAs (1):
hsa-mir-496
